Organism: Homo sapiens
Source: MSigDB 2026.2.Hs, GO biological process

Members (9):
ALDH3A1, MFAP4, XPA, CAT, SDF4, GPX1, SCARA3, FEN1, MC1R

Gene list: GOBP_UV_PROTECTION
UV protection
Exact source: GO:0009650
